# microvillous olfactory receptor neuron

Organism: Danio rerio
Source: ZFIN single-gene phenotypes, by affected structure or process
Aspect: zebrafish anatomy

An olfactory receptor cell in which the apical ending of the dendrite is a knob that bears numerous microvilli. The cell body is plump and the soma is at an  intermediate position in the olfactory epithelium.

Genes whose perturbation gives this phenotype (3):
- chd7 (chromodomain helicase DNA binding protein 7): (decreased amount) zf148Tg + MO8-chd7 ZDB-PUB-160716-5; (disorganized) zf148Tg + MO8-chd7 ZDB-PUB-160716-5
- foxg1a (forkhead box G1a): (decreased amount) TL + MO1-foxg1a ZDB-PUB-080519-6
- vmn2r1 (vomeronasal 2, receptor 1): (olfactory receptor activity decreased process quality) p209Tg; s1993tTg + MO1-vmn2r1 ZDB-PUB-131009-1

Identifier: ZFA:0009359
Synonyms: microvillous olfactory sensory neuron
Parent terms: is a olfactory receptor cell
